Organism: Homo sapiens
Source: Enrichr library Rummagene signatures
Set type: gene sets mined from supplementary tables of open-access papers
Resource: https://rummagene.com/

Labelled up (42):
- ADM (adrenomedullin)
- BHLHE40 (basic helix-loop-helix family member e40)
- C3 (complement C3)
- CCL2 (C-C motif chemokine ligand 2)
- CCL5 (C-C motif chemokine ligand 5)
- CLU (clusterin)
- CSF1 (colony stimulating factor 1)
- DDIT4 (DNA damage inducible transcript 4)
- EGLN3 (egl-9 family hypoxia inducible factor 3)
- ENO1 (enolase 1)
- FGF1 (fibroblast growth factor 1)
- FGF2 (fibroblast growth factor 2)
- FN1 (fibronectin 1)
- FOSB (FosB proto-oncogene, AP-1 transcription factor subunit)
- GAPDH (glyceraldehyde-3-phosphate dehydrogenase)
- HK1 (hexokinase 1)
- HK2 (hexokinase 2)
- HSPA1A (heat shock protein family A (Hsp70) member 1A)
- HSPB1 (heat shock protein family B (small) member 1)
- IGF1 (insulin like growth factor 1)
- IGFBP1 (insulin like growth factor binding protein 1)
- IGFBP3 (insulin like growth factor binding protein 3)
- IL13RA1 (interleukin 13 receptor subunit alpha 1)
- JUN (Jun proto-oncogene, AP-1 transcription factor subunit)
- KAT5 (lysine acetyltransferase 5)
- LBP (lipopolysaccharide binding protein)
- LDHA (lactate dehydrogenase A)
- MDK (midkine)
- MMP1 (matrix metallopeptidase 1)
- MT1X (metallothionein 1X)
- MT2A (metallothionein 2A)
- NDRG1 (N-myc downstream regulated 1)
- NT5E (5'-nucleotidase ecto)
- PAOX (polyamine oxidase)
- PGK1 (phosphoglycerate kinase 1)
- PPP1R15A (protein phosphatase 1 regulatory subunit 15A)
- PRKAR1A (protein kinase cAMP-dependent type I regulatory subunit alpha)
- RCAN1 (regulator of calcineurin 1)
- SAP30 (Sin3A associated protein 30)
- SLC2A1 (solute carrier family 2 member 1)
- TGIF1 (TGFB induced factor homeobox 1)
- TNFRSF18 (TNF receptor superfamily member 18)

Gene list: PMC5123407-12917 2016 881 MOESM6 ESM.xlsx-up-regulatedDEGs Pathway Common-Unnamed 2
Study: PMC5123407
